# negative regulation of T cell activation

Organism: Rattus norvegicus
Source: Gene Ontology annotations
Aspect: biological process
Evidence codes: IBA biological aspect of ancestor; IEA electronic annotation; IMP mutant phenotype; ISO sequence orthology; ISS sequence or structural similarity

Any process that stops, prevents, or reduces the frequency, rate or extent of T cell activation.

Genes annotated directly (10):
- Fgl1 (fibrinogen-like 1): involved in, ISS; IBA; ISO
- Fyn (FYN proto-oncogene, Src family tyrosine kinase): involved in, ISS; IEA; ISO
- Gimap5 (GTPase, IMAP family member 5): involved in, IMP PMID:16584774
- Lag3 (lymphocyte activating 3): acts upstream of or within, ISO | involved in, ISS; IEA; ISO
- Lax1 (lymphocyte transmembrane adaptor 1): involved in, IBA; ISO
- Mir181c (microRNA 181c): acts upstream of, ISO
- Pag1 (phosphoprotein membrane anchor with glycosphingolipid microdomains 1): involved in, IEA; IBA; ISO
- Tigit (T cell immunoreceptor with Ig and ITIM domains): acts upstream of or within, ISO | involved in, IEA; IBA; ISO
- Tnfaip8l2 (TNF alpha induced protein 8 like 2): acts upstream of or within, ISO | involved in, IBA
- Vtcn1 (V-set domain containing T cell activation inhibitor 1): acts upstream of or within, ISO | involved in, IEA; ISO

Genes annotated directly: acts upstream of or within, ISO (8):
- Socs6 (suppressor of cytokine signaling 6)
- Pla2g2d (phospholipase A2, group IID)
- Spn (sialophorin)
- Tgfb1 (transforming growth factor, beta 1)
- Skint2 (selection and upkeep of intraepithelial T cells 2)
- Il4 (interleukin 4)
- Dusp22 (dual specificity phosphatase 22)
- Peli1 (pellino E3 ubiquitin protein ligase 1)

Genes annotated directly: involved in, ISO (9):
Pdcd1lg2, Laptm5, Il4i1, Pdcd1, Dusp3, Ptpn22, Mir27a, Cd274, Gpnmb

Genes annotated directly: involved in, ISS; ISO (5):
- Jak3 (Janus kinase 3)
- Ctsg (cathepsin G)
- Ptpn11 (protein tyrosine phosphatase, non-receptor type 11)
- Ufl1 (Ufm1-specific ligase 1)
- Cblb (Cbl proto-oncogene B)

Genes annotated directly: involved in, IEA; ISO (4):
Cbl Csk Ctla4 Ildr2

Further genes annotated to more specific terms (111):
RT1-A2 Scgb1a1 Socs1 Hfe Itch Nfkbid Marchf7 Tbx21 RT1-M3-1 Cd74 Ascl2 Foxj1 Dlg1 Scrib Ceacam1 Fgl2 Tmem131l Pla2g5 Btla RT1-Bb Xcl1 Mir21 Il20rb Dapl1 Il2
Prdx2 Rag2 Ptpn2 Hlx Bmp4 Vsig4 Lgals3 Pf4 Prnp Cebpb Lgals5 Ifnb1 Lgals1 Socs5 Casp3 Pawr Cbfb Tarm1 Zc3h8 Adora2a Zc3h12d Tnfrsf14 RT1-Db1 Glmn Ptpn6
Btn2a2 Loxl3 Arg1 Stat5a Dtx1 Clec4g Mad1l1 Ndfip1 Bcl6 Ido1 Mir30b Crtam Slc4a2 Sdc4 Rc3h1 Ihh Cd44 Lgals9 RT1-Ba Zc3h12a Arg2 Pde5a Irf1 Hmgb1 Mdk
Ripor2 Foxp3 Dlg5 Pla2g2f Hspb1 Cd24 Havcr2 Nrarp Zbtb7b Runx3 Twsg1 Sftpd Shh Ifnl1 Kng2 Pla2g2a Anxa1 Smad7 Runx1 Cd300a Gnrh1 Cd69 Cd276 Erbb2 Il4r
Tnfsf4 Prkar1a Gli3 Cdkn2a Vsir Lrrc32 Lilrb4 Il2ra Rc3h2 Tnfsf18 Tnfrsf21

Identifier: GO:0050868
Synonyms: down regulation of T cell activation; down-regulation of T cell activation; downregulation of T cell activation; negative regulation of T lymphocyte activation; negative regulation of T-cell activation; negative regulation of T-lymphocyte activation
Parent terms: is a regulation of T cell activation; is a negative regulation of lymphocyte activation; is a negative regulation of leukocyte cell-cell adhesion
Regulates: negatively regulates T cell activation
Child terms with annotated genes: negative regulation of T cell proliferation (80); negative regulation of T cell differentiation (57); negative regulation of alpha-beta T cell activation (50); negative regulation of establishment of T cell polarity (1); negative regulation of T cell activation via T cell receptor contact with antigen bound to MHC molecule on antigen presenting cell (2)
